# glutamate formimidoyltransferase activity

Organism: Arabidopsis thaliana
Source: Gene Ontology annotations
Aspect: molecular function
Evidence codes: IEA electronic annotation; ISS sequence or structural similarity

Catalysis of the reaction: 5-formimidoyltetrahydrofolate + L-glutamate = tetrahydrofolate + N-formimidoyl-L-glutamate.

Genes annotated directly (1):
- AT2G20830 (folic acid binding / transferase): enables, IEA; ISS

Identifier: GO:0030409
Synonyms: glutamate formiminotransferase activity
Parent terms: is a hydroxymethyl-, formyl- and related transferase activity
